Gene list: Coronary Stenosis
Species: Homo sapiens
Database: Harmonizome dataset DisGeNET Gene-Disease Associations
Link: https://www.disgenet.org/browser/0/1/0/C0242231
Set type: disease
Association: gene-disease associations curated from genetic association studies
Measurement: genetic association by data aggregation from genome-wide association and other genetic association studies

Genes (97):
- ABCA1 (ATP binding cassette subfamily A member 1)
- ACE (angiotensin I converting enzyme)
- ADCY2 (adenylate cyclase 2)
- ADRB1 (adrenoceptor beta 1)
- AGT (angiotensinogen)
- AGTR1 (angiotensin II receptor type 1)
- ALDH2 (aldehyde dehydrogenase 2 family member)
- ANGPTL2 (angiopoietin like 2)
- APOB (apolipoprotein B)
- APOE (apolipoprotein E)
- ATM (ATM serine/threonine kinase)
- B2M (beta-2-microglobulin)
- BCAR1 (BCAR1 scaffold protein, Cas family member)
- BRCA1 (BRCA1 DNA repair associated)
- CAD (carbamoyl-phosphate synthetase 2, aspartate transcarbamylase, and dihydroorotase)
- CCL11 (C-C motif chemokine ligand 11)
- CCR2 (C-C motif chemokine receptor 2)
- CETP (cholesteryl ester transfer protein)
- COMP (cartilage oligomeric matrix protein)
- CPB2 (carboxypeptidase B2)
- CRP (C-reactive protein)
- CSE1L (chromosome segregation 1 like)
- CTNND1 (catenin delta 1)
- CTSL (cathepsin L)
- CXCL16 (C-X-C motif chemokine ligand 16)
- CYBA (cytochrome b-245 alpha chain)
- DFFA (DNA fragmentation factor subunit alpha)
- DLD (dihydrolipoamide dehydrogenase)
- DYRK1B (dual specificity tyrosine phosphorylation regulated kinase 1B)
- ELN (elastin)
- F5 (coagulation factor V)
- FABP4 (fatty acid binding protein 4)
- GGT1 (gamma-glutamyltransferase 1)
- GGTLC3 (gamma-glutamyltransferase light chain family member 3)
- HP (haptoglobin)
- HRH2 (histamine receptor H2)
- ICAM1 (intercellular adhesion molecule 1)
- IGF1 (insulin like growth factor 1)
- IGF1R (insulin like growth factor 1 receptor)
- IL6 (interleukin 6)
- IRF3 (interferon regulatory factor 3)
- ITGAL (integrin subunit alpha L)
- ITGAV (integrin subunit alpha V)
- ITGB2 (integrin subunit beta 2)
- KDR (kinase insert domain receptor)
- KL (klotho)
- KLK1 (kallikrein 1)
- LAD1 (ladinin 1)
- LPA (lipoprotein(a))
- LPL (lipoprotein lipase)
- LTF (lactotransferrin)
- MAP3K8 (mitogen-activated protein kinase kinase kinase 8)
- MDK (midkine)
- MLXIPL (MLX interacting protein like)
- MMP3 (matrix metallopeptidase 3)
- MMP9 (matrix metallopeptidase 9)
- MTHFR (methylenetetrahydrofolate reductase)
- MYD88 (MYD88 innate immune signal transduction adaptor)
- MYH7 (myosin heavy chain 7)
- NLRP3 (NLR family pyrin domain containing 3)
- NOS3 (nitric oxide synthase 3)
- NPPA (natriuretic peptide A)
- OLR1 (oxidized low density lipoprotein receptor 1)
- PCYT1A (phosphate cytidylyltransferase 1A, choline)
- PECAM1 (platelet and endothelial cell adhesion molecule 1)
- PHACTR1 (phosphatase and actin regulator 1)
- PLA2G1B (phospholipase A2 group IB)
- PLA2G2A (phospholipase A2 group IIA)
- PLA2G6 (phospholipase A2 group VI)
- PON1 (paraoxonase 1)
- PON2 (paraoxonase 2)
- PRKCE (protein kinase C epsilon)
- PTEN (phosphatase and tensin homolog)
- PTX3 (pentraxin 3)
- REN (renin)
- SERPINA5 (serpin family A member 5)
- SERPINE1 (serpin family E member 1)
- SFTPD (surfactant protein D)
- SLC25A1 (solute carrier family 25 member 1)
- SREBF2 (sterol regulatory element binding transcription factor 2)
- SRGN (serglycin)
- STAT1 (signal transducer and activator of transcription 1)
- SULT1E1 (sulfotransferase family 1E member 1)
- TCP1 (t-complex 1)
- TLR2 (toll like receptor 2)
- TLR3 (toll like receptor 3)
- TLR4 (toll like receptor 4)
- TNF (tumor necrosis factor)
- TNFRSF9 (TNF receptor superfamily member 9)
- TNNI1 (troponin I1, slow skeletal type)
- TP63 (tumor protein p63)
- TTR (transthyretin)
- VEGFA (vascular endothelial growth factor A)
- VPS51 (VPS51 subunit of GARP complex)
- VWF (von Willebrand factor)
- WIPF1 (WAS/WASL interacting protein family member 1)
- ZNF606 (zinc finger protein 606)
